RFX3 (regulatory factor X3)
Homo sapiens, ChEA3 tissue library, retina

Content: genes co-expressed with the factor in samples of this tissue

Co-expressed genes (300):
ZBTB10 PHIP N4BP2 TRDMT1 CREB1 PGAP1 TTC21B CHD7 SSBP2 CPSF6 MEIS1 RBM12B ZNF292 ADGRB3 CSRNP3 ZMYM2 STOX2 PURG THSD7A NAA16 TRIM13 SLCO5A1 ACVR2B PCM1 UBR5
ZNF518A KIAA1958 ZNF678 TRIM33 KALRN CASD1 ADGRL2 LCORL TUT4 FZD3 ZNF704 MATR3 AKT3 SPAST SENP7 ZBTB37 ZNF454 CNTRL DPY19L2 CENPC TOP2B DCAF16 NKTR CCNT2 ZNF608
WDFY3 ACVR2A ZNF197 TRIM24 ZSCAN23 TRIM71 ATF7IP TET1 ZNF660 SECISBP2 MAPK8 CEP97 P2RY1 ZNF354C NSD3 TTLL7 TNKS MAGI1 EPC2 ADGRL3 POU2F1 STAG1 RSBN1 PHF20L1 MTF2
HECTD2 LGR4 ZNF250 PTPRG FUT9 SNAPC3 ZEB2 PAN3 ARHGEF26 ZFP62 RORB ANKRD20A2P ZNF84 LRP6 ZBTB41 PRDM13 CDH12P2 TTC23L MON2 RP3-403A15.5 FRYL PDS5B ATAD2B NR2C2 ZNF141
NHLRC2 NSUN6 LCOR RNF144A FAM117B CCDC88A FAM184A CAND1 SP4 LRRTM3 CREBZF FZD5 ZNF638 PTPRQ LHX9 PDE7A MED13L GTF2IRD2B ZC3H12C RP11-213G2.3 RBBP4 FOXP2 CRACD BHLHE22 SP3
OSGEPL1 SORCS1 EMSY QTMAN ZNF214 SRGAP3 ZKSCAN7 MYO16 PMS1 C2CD5 USP47 NBEA PAPOLG ZNF138 PTPRD NRARP PHF14 ELF2 ATM CNOT6L CARF PCF11 PLXNC1 C9orf72 ILDR2
REV1 TFDP2 SLC4A8 STXBP5L ZNF644 SAMTOR CEP290 NHLRC3 SMARCAD1 SEPSECS TAFA2 ZNF662 TBL1XR1 KBTBD6 UBN2 NWD2 KMT5B N4BP2L2 RGS22 TMEM170B ZDHHC21 REPS1 GTF2I PCDHB3 PPIEL
PTBP2 BBIP1 ZNF385D ARL5B SREK1 PLEKHA8 CROCCP3 JAKMIP2 GRIP1 SRSF12 ZNF117 GLCCI1 GPM6A CLASP2 NSD1 TMEM161B CXXC4 KLF12 RP11-33B1.1 AC092835.2 KCNMB4 DHX36 RP11-1023L17.1 SF3B1 CLVS1
WDR33 ANKRD36 CBR4 SNX13 P2RY12 HNRNPU PTAR1 RIF1 KLHL23 RASGEF1B CHD1 AC125232.1 RP4-777O23.3 PCMTD1 PPM1L PBRM1 KIDINS220 RCOR3 NEUROG2 FAM184B AGO4 ANKRD26 PLEKHA1 MAP3K4 ZNF718
BAZ2B THAP9 PTPRO DMTF1 DST SCYL3 TRAPPC11 ANGEL2 PANK3 DACH1 HFM1 ARMC8 ZNF484 ZNF654 C14orf39 MTCL3 RP11-524C21.1 SPICE1 SUGT1 NIPBL CEP85L MSL2 ZNF596 MAP3K7 NAALAD2
TMTC2 TIA1 PDIK1L CNTLN DLL1 ANGPTL1 EGFEM1P BACH2 PBX1 RSF1 DENND11 FBXW7 ZFP37 ERCC6L2 UBXN7 BTAF1 MED23 ANKRD36C KDM5A SESTD1 CNOT2 PTPRZ1 ANKRD10 SKIDA1 CCDC39
MASP2 HDAC9 SCN3A SMARCA5 ZNF140 TMTC4 ZBTB44 AMER2 NRXN1 C8orf44 STAG3 TDRD6 NRCAM MARCHF6 OGA PCDHB19P EFCAB7 PTPN4 MLLT10 CCDC14 KANSL1L RP11-295P9.13 GRIA4 EPHA5 CAMK4
